Gene list: DG(14:1n5/0:0/16:1n7)
Species: Homo sapiens
Database: Harmonizome dataset HMDB Metabolites of Enzymes
Link: http://www.hmdb.ca/metabolites/HMDB56135
Set type: metabolite
Association: protein-metabolite associations by manual literature curation
Measurement: association by literature curation

Genes (108):
- AGK (acylglycerol kinase)
- AKAP13 (A-kinase anchoring protein 13)
- ARAF (A-Raf proto-oncogene, serine/threonine kinase)
- ARHGAP29 (Rho GTPase activating protein 29)
- ARHGAP45 (Rho GTPase activating protein 45)
- ARHGEF2 (Rho/Rac guanine nucleotide exchange factor 2)
- ARHGEF28 (Rho guanine nucleotide exchange factor 28)
- AWAT1 (acyl-CoA wax alcohol acyltransferase 1)
- AWAT2 (acyl-CoA wax alcohol acyltransferase 2)
- BRAF (B-Raf proto-oncogene, serine/threonine kinase)
- CDC42BPA (CDC42 binding protein kinase alpha)
- CDC42BPB (CDC42 binding protein kinase beta)
- CDC42BPG (CDC42 binding protein kinase gamma)
- CDIPT (CDP-diacylglycerol--inositol 3-phosphatidyltransferase)
- CDS1 (CDP-diacylglycerol synthase 1)
- CDS2 (CDP-diacylglycerol synthase 2)
- CEL (carboxyl ester lipase)
- CHPT1 (choline phosphotransferase 1)
- CIT (citron rho-interacting serine/threonine kinase)
- DAGLA (diacylglycerol lipase alpha)
- DAGLB (diacylglycerol lipase beta)
- DEF8 (differentially expressed in FDCP 8 homolog)
- DGAT1 (diacylglycerol O-acyltransferase 1)
- DGAT2 (diacylglycerol O-acyltransferase 2)
- DGAT2L6 (diacylglycerol O-acyltransferase 2 like 6)
- DGKA (diacylglycerol kinase alpha)
- DGKB (diacylglycerol kinase beta)
- DGKD (diacylglycerol kinase delta)
- DGKE (diacylglycerol kinase epsilon)
- DGKG (diacylglycerol kinase gamma)
- DGKH (diacylglycerol kinase eta)
- DGKI (diacylglycerol kinase iota)
- DGKK (diacylglycerol kinase kappa)
- DGKQ (diacylglycerol kinase theta)
- GAL3ST1 (galactose-3-O-sulfotransferase 1)
- GMIP (GEM interacting protein)
- KSR1 (kinase suppressor of ras 1)
- KSR2 (kinase suppressor of ras 2)
- LIPC (lipase C, hepatic type)
- LIPE (lipase E, hormone sensitive type)
- LIPF (lipase F, gastric type)
- LIPG (lipase G, endothelial type)
- LPL (lipoprotein lipase)
- MOGAT1 (monoacylglycerol O-acyltransferase 1)
- MOGAT2 (monoacylglycerol O-acyltransferase 2)
- MOGAT3 (monoacylglycerol O-acyltransferase 3)
- MYO9B (myosin IXB)
- PCYT1A (phosphate cytidylyltransferase 1A, choline)
- PGS1 (phosphatidylglycerophosphate synthase 1)
- PITPNM1 (phosphatidylinositol transfer protein membrane associated 1)
- PLCB1 (phospholipase C beta 1)
- PLCB2 (phospholipase C beta 2)
- PLCB3 (phospholipase C beta 3)
- PLCB4 (phospholipase C beta 4)
- PLCD1 (phospholipase C delta 1)
- PLCD3 (phospholipase C delta 3)
- PLCD4 (phospholipase C delta 4)
- PLCE1 (phospholipase C epsilon 1)
- PLCG1 (phospholipase C gamma 1)
- PLCG2 (phospholipase C gamma 2)
- PLCH1 (phospholipase C eta 1)
- PLCH2 (phospholipase C eta 2)
- PLCZ1 (phospholipase C zeta 1)
- PLEKHM1 (pleckstrin homology and RUN domain containing M1)
- PLEKHM3 (pleckstrin homology domain containing M3)
- PLPP1 (phospholipid phosphatase 1)
- PLPP2 (phospholipid phosphatase 2)
- PLPP3 (phospholipid phosphatase 3)
- PNLIP (pancreatic lipase)
- PNLIPRP1 (pancreatic lipase related protein 1)
- PNLIPRP2 (pancreatic lipase related protein 2 (gene/pseudogene))
- PNLIPRP3 (pancreatic lipase related protein 3)
- PNPLA2 (patatin like domain 2, triacylglycerol lipase)
- PNPLA3 (patatin like domain 3, 1-acylglycerol-3-phosphate O-acyltransferase)
- PNPLA4 (patatin like domain 4, phospholipase and triacylglycerol lipase)
- PRKCA (protein kinase C alpha)
- PRKCB (protein kinase C beta)
- PRKCD (protein kinase C delta)
- PRKCE (protein kinase C epsilon)
- PRKCG (protein kinase C gamma)
- PRKCH (protein kinase C eta)
- PRKCI (protein kinase C iota)
- PRKCQ (protein kinase C theta)
- PRKCZ (protein kinase C zeta)
- PRKD1 (protein kinase D1)
- PRKD2 (protein kinase D2)
- PRKD3 (protein kinase D3)
- RAF1 (Raf-1 proto-oncogene, serine/threonine kinase)
- RAPGEF2 (Rap guanine nucleotide exchange factor 2)
- RASGRP1 (RAS guanyl releasing protein 1)
- RASGRP2 (RAS guanyl releasing protein 2)
- RASGRP4 (RAS guanyl releasing protein 4)
- RASSF1 (Ras association domain family member 1)
- ROCK1 (Rho associated coiled-coil containing protein kinase 1)
- ROCK2 (Rho associated coiled-coil containing protein kinase 2)
- SGMS1 (sphingomyelin synthase 1)
- SGMS2 (sphingomyelin synthase 2)
- SLC27A1 (solute carrier family 27 member 1)
- STAC3 (SH3 and cysteine rich domain 3)
- TNS2 (tensin 2)
- TRPC3 (transient receptor potential cation channel subfamily C member 3)
- TRPC6 (transient receptor potential cation channel subfamily C member 6)
- TRPC7 (transient receptor potential cation channel subfamily C member 7)
- UNC13A (unc-13 homolog A)
- UNC13B (unc-13 homolog B)
- UNC13C (unc-13 homolog C)
- VAV2 (vav guanine nucleotide exchange factor 2)
- VAV3 (vav guanine nucleotide exchange factor 3)
